GO term: auditory behavior
Species: Homo sapiens
Database: Gene Ontology annotations
Description: The behavior of an organism in response to a sound.
Identifier: GO:0031223
Synonyms: auditory behaviour; behavioral response to sound; behavioural response to sound
Parent terms: is a mechanosensory behavior; part of response to auditory stimulus
Child terms with annotated genes: vocal learning (6)
Aspect: biological process
Evidence codes: IEA electronic annotation; IGI genetic interaction

Genes annotated directly (4):
- TIFAB (TIFA inhibitor): involved in, IGI with DCANP1, NEUROG1 PMID:23419067
- DRD2 (dopamine receptor D2): involved in, IEA
- NEUROG1 (neurogenin 1): involved in, IGI with TIFAB, DCANP1 PMID:23419067
- DCANP1 (dendritic cell associated nuclear protein 1): involved in, IGI with TIFAB, NEUROG1 PMID:23419067

Further genes annotated to more specific terms (6):
- CNTNAP2 (contactin associated protein 2)
- HTT (huntingtin)
- NRXN1 (neurexin 1)
- NRXN2 (neurexin 2)
- SHANK3 (SH3 and multiple ankyrin repeat domains 3)
- STRA6 (signaling receptor and transporter of retinol STRA6)
